Cell type: Vsmc_20, allen brain
Species: Homo sapiens
Database: Human Reference Atlas ASCT+B tables
Located in: brain
Organ: allen brain
References: Siletti, Kimberly et al. 2022. "Transcriptomic diversity of cell types across the adult human brain." bioRxiv. https://doi.org/10.1101/2022.10.12.511898; https://doi.org/10.1101/2022.10.12.511898

Gene markers (2):
ACTA2 TAGLN
